Gene list: Motor Cortex-cross-species Cluster-Oligodendrocyte 1
Species: Homo sapiens
Database: Enrichr library Azimuth 2023
Set type: marker genes of a cell type
Resource: https://azimuth.hubmapconsortium.org/

Genes (9):
- ABCA8 (ATP binding cassette subfamily A member 8)
- CARNS1 (carnosine synthase 1)
- COL18A1 (collagen type XVIII alpha 1 chain)
- COL4A5 (collagen type IV alpha 5 chain)
- FOLH1 (folate hydrolase 1)
- MOG (myelin oligodendrocyte glycoprotein)
- RASGRF1 (Ras protein specific guanine nucleotide releasing factor 1)
- RBFOX1 (RNA binding fox-1 homolog 1)
- USH1C (USH1 protein network component harmonin)
